Organism: Mus musculus
Source: MSigDB 2026.2.Mm, GO biological process

Members (13):
Acvr2a, Avpr1a, Ddo, Klk14, Oprm1, Oxt, Oxtr, P2rx1, Serpina5, Serpine2, Svs3a, Tacr1, Tgm4

Gene list: GOBP_INSEMINATION
insemination
Exact source: GO:0007320
